aldehyde dehydrogenase (NADP+) activity
Arabidopsis thaliana, Gene Ontology annotations

Catalysis of the reaction: an aldehyde + NADP+ + H2O = an acid + NADPH + H+.

Identifier: GO:0033721
Parent terms: is a aldehyde dehydrogenase [NAD(P)+] activity
Child terms with annotated genes: glyceraldehyde-3-phosphate dehydrogenase (NADP+) (non-phosphorylating) activity (2)
Aspect: molecular function
Evidence codes: IDA direct assay

Genes annotated directly (1):
- ALDH3I1 (aldehyde dehydrogenase 3I1): enables, IDA PMID:21166653

Further genes annotated to more specific terms (2):
GAPC1, ALDH11A3
